ARRDC2
Homo sapiens, miEAA, miRTarBase mature

microRNAs (15):
hsa-miR-194-5p, hsa-miR-379-3p, hsa-miR-4514, hsa-miR-744-5p, hsa-miR-4645-5p, hsa-miR-4660, hsa-miR-21-3p, hsa-miR-500b-3p, hsa-miR-411-3p, hsa-miR-4640-5p, hsa-miR-6508-3p, hsa-miR-4673, hsa-miR-4726-5p, hsa-miR-122b-3p, hsa-miR-4692
